# miR-373

Organism: Homo sapiens
Source: miRecords validated targets

Validated targets (1):
- VEGFA (vascular endothelial growth factor A): PMID 18320040
